Organism: Arabidopsis thaliana
Source: Gene Ontology annotations
Aspect: biological process
Evidence codes: IEP expression pattern; IMP mutant phenotype

Genes annotated directly (15):
- ABA2 (NAD(P)-binding Rossmann-fold superfamily protein): acts upstream of or within, IMP PMID:21253566
- ASN1 (glutamine-dependent asparagine synthase 1): acts upstream of or within, IEP PMID:16463203
- AT1G20950 (Phosphofructokinase family protein): acts upstream of or within, IEP PMID:16463203
- AT4G37220 (Cold acclimation protein WCOR413 family): acts upstream of or within, IEP PMID:16463203
- AT5G41670 (6-phosphogluconate dehydrogenase family protein): acts upstream of or within, IEP PMID:16463203
- CAB2 (chlorophyll A/B-binding protein 2): acts upstream of or within, IEP PMID:21253566
- CTR1 (Protein kinase superfamily protein): acts upstream of or within, IMP PMID:21253566
- DYL1 (dormancy-associated protein-like 1): acts upstream of or within, IEP PMID:16463203
- FBP (Inositol monophosphatase family protein): acts upstream of or within, IMP PMID:21253566
- GASA6 (Gibberellin-regulated family protein): acts upstream of or within, IEP PMID:16463203
- SAG12 (senescence-associated gene 12): involved in, IEP PMID:10579486
- SWEET16 (Nodulin MtN3 family protein): involved in, IEP PMID:24028846
- SWEET17 (Nodulin MtN3 family protein): involved in, IEP PMID:24381066
- TMT1 (tonoplast monosaccharide transporter1): involved in, IEP PMID:17158605
- TMT2 (tonoplast monosaccharide transporter2): involved in, IEP PMID:17158605

Shown not to apply (1):
- HXK1 (hexokinase 1): involved in, IMP PMID:21253566

Further genes annotated to more specific terms (2):
- SBE2.1 (starch branching enzyme 2.1)
- SBE2.2 (starch branching enzyme 2.2)

GO term: response to fructose
Any process that results in a change in state or activity of a cell or an organism (in terms of movement, secretion, enzyme production, gene expression, etc.) as a result of a fructose stimulus.
Identifier: GO:0009750
Synonyms: response to fructose stimulus
Parent terms: is a response to hexose
Child terms with annotated genes: cellular response to fructose stimulus (2)
